GO term: proteasome-activating activity
Species: Dictyostelium discoideum
Database: Gene Ontology annotations
Description: Catalysis of the reaction: ATP + H2O = ADP + phosphate, which promotes unfolding of protein substrates, and channel opening of the core proteasome.
Identifier: GO:0036402
Synonyms: ATPase involved in positive regulation of proteasomal protein catabolic process; proteasomal ATPase activity; proteasome-activating ATPase activity
Parent terms: is a polypeptide conformation or assembly isomerase activity; is a ATP-dependent activity
Aspect: molecular function
Evidence codes: IBA biological aspect of ancestor; ISS sequence or structural similarity

Genes annotated directly (1):
- psmC2 (26S protease regulatory subunit 7): enables, ISS; IBA

Genes annotated directly: enables, IBA (5):
- psmC3 (26S protease regulatory subunit 6A)
- psmC4 (26S protease regulatory subunit 6B)
- psmC5 (26S protease regulatory subunit 8)
- psmC1 (26S protease regulatory subunit 4)
- psmC6 (26S protease regulatory subunit S10B)
